Organism: Arabidopsis thaliana
Source: Gene Ontology annotations
Aspect: biological process
Further genes annotated only to more specific terms: 483
Evidence codes: IDA direct assay; IMP mutant phenotype; TAS traceable author statement

Genes annotated directly (4):
- RWA2 (O-acetyltransferase family protein): involved in, IMP PMID:21212300
- AT1G28580 (GDSL-like Lipase/Acylhydrolase superfamily protein): involved in, IMP PMID:35577991
- GXMT1 (glucuronoxylan 4-O-methyltransferase-like protein (DUF579)): acts upstream of or within, IDA PMID:22893684
- DPE2 (disproportionating enzyme 2): acts upstream of or within, TAS PMID:16098110

GO term: polysaccharide metabolic process
The chemical reactions and pathways involving a polysaccharide, a polymer of many (typically more than 10) monosaccharide residues linked glycosidically.
Identifier: GO:0005976
Synonyms: polysaccharide metabolism
Parent terms: is a carbohydrate metabolic process; is a macromolecule metabolic process
Child terms with annotated genes: polysaccharide biosynthetic process (241); polysaccharide catabolic process (187); substituted mannan metabolic process (2); cell wall polysaccharide metabolic process (95); galacturonan metabolic process (20); arabinan metabolic process (9); glucan metabolic process (222); pectin metabolic process (175); xylan metabolic process (69)
